negative regulation of smoothened signaling pathway
Xenopus laevis, Gene Ontology annotations

Any process that stops, prevents, or reduces the frequency, rate or extent of smoothened signaling.

Identifier: GO:0045879
Synonyms: down regulation of smoothened signaling pathway; down-regulation of smoothened signaling pathway; downregulation of smoothened signaling pathway; negative regulation of hedgehog signaling pathway; negative regulation of hh signaling pathway; negative regulation of smoothened signalling pathway
Parent terms: is a regulation of smoothened signaling pathway; is a negative regulation of signal transduction
Regulates: negatively regulates smoothened signaling pathway
Aspect: biological process
Evidence codes: IEA electronic annotation; ISS sequence or structural similarity

Genes annotated directly (4):
- ptch2.L (patched 2 L homeolog): acts upstream of or within, ISS
- ptch2.S (patched 2 S homeolog): acts upstream of or within, ISS
- sufu.L (SUFU negative regulator of hedgehog signaling L homeolog): acts upstream of or within, IEA
- sufu.S (SUFU negative regulator of hedgehog signaling S homeolog): acts upstream of or within, IEA
